abnormal lean body mass
Mus musculus (genes given as human orthologs), Harmonizome dataset MPO Gene-Phenotype Associations

anomaly in the amount of the fat-free physical bulk or volume of the body including all its components except adipose tissue (Mammalian Phenotype Ontology, MP_0003959)

Link: http://www.informatics.jax.org/searches/Phat.cgi?id=MP:0003959
Set type: phenotype
Association: gene-phenotype associations from phenotyping studies of knockout mice
Measurement: association by various assays depending on phenotype

Genes (181):
ACAP3 ACOT11 ACOT13 ACSL3 ADH5 ADIPOR2 AGL AGRP AHCYL1 AKAP9 AKT1 ALG13 ANKRD26 ARL4D ATP5F1A ATP8A1 B9D1 BAZ1B BBS5 BBX BCAT2 BRPF1 BSCL2 BTRC C3AR1
CAND2 CAVIN1 CBL CBX6 CD14 CD200 CEACAM1 CELSR1 CHD7 CHRNA9 CISD2 CLSTN3 CNIH1 COL1A1 COX4I2 CPAP CRH CRLF3 CTNNB1 CTTN CUL7 CYP19A1 CYP20A1 DAAM2 DDR2
DEGS1 DLL1 DMXL2 DNASE1L2 DUSP3 ELK4 ELMOD1 EPB41L5 ERP44 ESRRA FAM117B FARSA FBXO11 FGF21 FOXP2 FTO GDF15 GHR GHRHR GLP1R GNAS GNPTAB GPR21 GPR22 GPR39
GPRC6A GRB10 GRIN2D GSK3A H6PD HTR2C ID2 IL1R1 KAT14 KCNJ16 KIAA1549L KLF15 KMT5B L3MBTL2 LDLR LEP LEPR LPIN1 MC3R MC4R MCHR1 MECOM METTL24 MFSD2A MIGA2
MRAP2 MSTN MTARC2 MTOR MXRA7 MYBPC3 MYO7A MYSM1 NDUFS3 NEGR1 NMUR2 NOS1AP NPTN NPY6RP NSUN2 NXN OPRM1 OSTM1 P2RX6 PACS2 PBX3 PCNA PDE10A PDYN PEDS1
PIK3C2A PIK3CA PITX3 PLIN1 PNLIP POMC PTPN2 PYY RBMX RETREG3 ROR2 RRM2B SCP2 SEC61A1 SELENOK SERF1A SERINC1 SERTAD2 SFRP1 SFRP2 SFRP5 SH3KBP1 SIRT2 SLC13A5 SLC20A2
SLC25A25 SLC38A10 SLC40A1 SLC6A19 SMCO2 SMS SNAP47 SNIP1 SPP1 SPPL3 STRA6 SYT1 TBC1D1 TBC1D2B TCF4 TCF7L2 TNFAIP1 TNIK TRPC3 TSN TTLL1 TTLL4 UBE3B UMOD USH1C
USP24 USP38 VGF VIPR2 XYLB ZC3HC1
